Organism: Caenorhabditis elegans
Source: WormEnrichr library GO Biological Process GeneRIF Predicted zscore
Set type: genes predicted for the term from their co-expression with genes already linked to it

Genes (200):
afd-1, agr-1, ags-3, agt-2, aho-3, ain-1, apb-1, aqp-2, arx-3, atf-6, B0286.1, bath-38, baz-2, bed-2, C02F5.12, C05D9.7, C05E11.3, C09E7.4, C16H3.3, C17H11.6, C29E4.11, C33D9.6, C40A11.6, C44H9.7, C56E6.2,
cam-1, cash-1, cbp-1, cdc-14, ceh-20, ceh-27, ceh-34, ceh-48, ceh-58, ceh-6, cey-1, cki-1, clc-5, clc-7, cnt-2, cpg-24, csk-1, cst-1, cwn-2, daf-1, daf-19, ddr-2, dhcr-7, dnc-6, dpff-1,
dpy-21, dsh-1, dyf-7, EEED8.2, egl-26, egl-27, egl-46, ehs-1, ekl-4, epc-1, epn-1, exc-4, eya-1, F14B4.1, F20C5.6, F28B4.4, F33E2.5, F35D2.3, F36D4.5, F47G4.4, F52D10.2, F52G3.1, F52H2.1, F53B3.5, F56C11.5,
F57A8.1, F57G12.1, F59B2.8, fbxo-11.2, fkb-7, flcn-1, flh-2, gldi-4, goa-1, grk-1, hbl-1, hhat-2, hmr-1, hpl-1, hsf-1, ifa-3, igcm-3, ing-3, ins-34, inx-7, irx-1, jamp-1, jmjd-2, K01A2.4, K04B12.2,
K09F5.6, K10C3.4, kal-1, ksr-1, lat-1, ldb-1, let-19, let-381, let-526, let-607, lhpp-1, lin-26, lit-1, lmd-2, lsy-22, M03D4.4, madf-2, magu-2, marc-4, mbk-2, mec-6, mec-8, mel-11, mig-2, miz-1,
mps-2, mvb-12, nab-1, nfyb-1, nhr-168, nhr-20, nhr-256, nlr-1, nra-3, nsy-4, nuaf-6, nyn-2, pbrm-1, pha-4, picc-1, pqn-21, pqn-41, prkl-1, pros-1, R04E5.8, R08B4.3, R10E11.6, R148.5, rabr-1, rgs-1,
rhgf-2, rnp-1, sax-3, scpl-3, sdn-1, set-19, set-20, skr-21, smp-1, snx-27, sto-1, sup-17, sup-37, syd-2, syd-9, T02E9.5, T09B4.5, T10D4.6, T12G3.4, T23F11.4, T28F4.1, tag-266, tcl-2, tlp-1, tmem-39,
tol-1, tram-1, tres-1, tsp-20, unc-62, unc-71, unc-84, vab-1, W04A8.4, W08A12.3, wdr-20, Y110A2AL.4, Y119C1B.10, Y37E11AM.2, Y48G1C.12, Y54E10BL.3, Y54G11A.9, Y57G11C.33, Y87G2A.18, zag-1, ZC53.1, zfp-1, ZK484.3, ZK512.1, ZK829.9

Set: positive regulation of embryonic development (GO:0040019)
